Organism: Drosophila melanogaster
Source: Alliance of Genome Resources curated wild-type expression

Genes expressed here (1):
- betaTub56D (beta-Tubulin at 56D): (embryonic stage 15, in situ reporter) PMID:8408299; (embryonic stage 17, in situ reporter) PMID:8408299; 1 more

Further genes annotated to more specific terms (1):
- alien (alien)

Structure: embryonic/larval A1-7 intrasegmental apodeme 2
Posterior-most of the two intrasegmental apodemes located in each embryonic/larval abdominal segment. It is the insertion site for A1-7 ventral acute muscle 3 (also known as vs1).
Identifier: FBbt:00001028
Synonyms: ina2
Parent terms: is a larval abdominal apodeme; is a embryonic/larval intrasegmental apodeme; part of larval abdominal segment A1-7
Child terms with annotated genes: embryonic/larval abdominal 1 intrasegmental apodeme 2 (1); embryonic/larval abdominal 7 intrasegmental apodeme 2 (1)
